GO term: mitogen-activated protein kinase kinase binding
Species: Xenopus tropicalis
Database: Gene Ontology annotations
Description: Binding to a mitogen-activated protein kinase kinase, a protein that can phosphorylate a MAP kinase.
Identifier: GO:0031434
Synonyms: MAPKK binding
Parent terms: is a protein kinase binding
Aspect: molecular function
Evidence codes: IBA biological aspect of ancestor

Genes annotated directly (2):
- trib1 (tribbles pseudokinase 1): enables, IBA
- trib2 (tribbles pseudokinase 2): enables, IBA
